microRNA set: WP336 Fatty Acid Biosynthesis
Species: Mus musculus
Database: miEAA, miRWalk Pathways mature

microRNAs (13):
mmu-miR-136-5p, mmu-miR-297a-5p, mmu-miR-7b-5p, mmu-miR-181a-5p, mmu-miR-26a-5p, mmu-miR-425-5p, mmu-miR-24-3p, mmu-miR-340-5p, mmu-miR-541-5p, mmu-miR-124-3p, mmu-miR-223-3p, mmu-miR-9-5p, mmu-miR-15a-5p
